Disease: Muscular dystrophy congenital, merosin negative
Species: Homo sapiens
Database: DisGeNET, all sources
UMLS: C1263858
Class: Disease or Syndrome

Score 0.3 or more (2):
- LAMA2 (laminin subunit alpha 2)
- ITGA7 (integrin subunit alpha 7)

Score below 0.1, mostly text-mined (10):
DYSF, ACTB, AGTR1, BGN, CSPG4, DCN, SGCG, SOAT1, TGFB1, VIM
